# regulation of nucleotide biosynthetic process

Organism: Homo sapiens
Source: Harmonizome dataset GO Biological Process Annotations 2015
Set type: biological process

Any process that modulates the frequency, rate or extent of the chemical reactions and pathways resulting in the formation of nucleotides. (Gene Ontology, GO_0030808)

Genes (136):
- ABCA1 (ATP binding cassette subfamily A member 1)
- ACR (acrosin)
- ADCY7 (adenylate cyclase 7)
- ADCYAP1 (adenylate cyclase activating polypeptide 1)
- ADCYAP1R1 (ADCYAP receptor type I)
- ADM (adrenomedullin)
- ADORA2A (adenosine A2a receptor)
- ADORA2B (adenosine A2b receptor)
- ADORA3 (adenosine A3 receptor)
- ADRA2A (adrenoceptor alpha 2A)
- ADRB1 (adrenoceptor beta 1)
- ADRB2 (adrenoceptor beta 2)
- ADRB3 (adrenoceptor beta 3)
- AKAP12 (A-kinase anchoring protein 12)
- AKAP5 (A-kinase anchoring protein 5)
- AKAP6 (A-kinase anchoring protein 6)
- APLP1 (amyloid beta precursor like protein 1)
- APOE (apolipoprotein E)
- AVP (arginine vasopressin)
- AVPR2 (arginine vasopressin receptor 2)
- CALCA (calcitonin related polypeptide alpha)
- CALCR (calcitonin receptor)
- CALCRL (calcitonin receptor like receptor)
- CAP1 (cyclase associated actin cytoskeleton regulatory protein 1)
- CAP2 (cyclase associated actin cytoskeleton regulatory protein 2)
- CCR2 (C-C motif chemokine receptor 2)
- CHRM1 (cholinergic receptor muscarinic 1)
- CHRM2 (cholinergic receptor muscarinic 2)
- CHRM3 (cholinergic receptor muscarinic 3)
- CHRM4 (cholinergic receptor muscarinic 4)
- CHRM5 (cholinergic receptor muscarinic 5)
- CRH (corticotropin releasing hormone)
- CRHR1 (corticotropin releasing hormone receptor 1)
- DRD1 (dopamine receptor D1)
- DRD2 (dopamine receptor D2)
- DRD3 (dopamine receptor D3)
- DRD4 (dopamine receptor D4)
- DRD5 (dopamine receptor D5)
- EDN1 (endothelin 1)
- EDNRA (endothelin receptor type A)
- EDNRB (endothelin receptor type B)
- FLCN (folliculin)
- FSHR (follicle stimulating hormone receptor)
- GABBR1 (gamma-aminobutyric acid type B receptor subunit 1)
- GABBR2 (gamma-aminobutyric acid type B receptor subunit 2)
- GALR1 (galanin receptor 1)
- GALR2 (galanin receptor 2)
- GALR3 (galanin receptor 3)
- GCG (glucagon)
- GHRH (growth hormone releasing hormone)
- GHRHR (growth hormone releasing hormone receptor)
- GIPR (gastric inhibitory polypeptide receptor)
- GLP1R (glucagon like peptide 1 receptor)
- GNAI2 (G protein subunit alpha i2)
- GNAI3 (G protein subunit alpha i3)
- GNAL (G protein subunit alpha L)
- GNG7 (G protein subunit gamma 7)
- GPER1 (G protein-coupled estrogen receptor 1)
- GPR161 (G protein-coupled receptor 161)
- GPR21 (G protein-coupled receptor 21)
- GPR52 (G protein-coupled receptor 52)
- GPR65 (G protein-coupled receptor 65)
- GPR87 (G protein-coupled receptor 87)
- GRM2 (glutamate metabotropic receptor 2)
- GRM3 (glutamate metabotropic receptor 3)
- GRM7 (glutamate metabotropic receptor 7)
- GRM8 (glutamate metabotropic receptor 8)
- GSK3A (glycogen synthase kinase 3 alpha)
- GUCA1A (guanylate cyclase activator 1A)
- GUCA1B (guanylate cyclase activator 1B)
- GUCA1C (guanylate cyclase activator 1C)
- GUCA2A (guanylate cyclase activator 2A)
- GUCA2B (guanylate cyclase activator 2B)
- GUCY1A1 (guanylate cyclase 1 soluble subunit alpha 1)
- GUCY1A2 (guanylate cyclase 1 soluble subunit alpha 2)
- HRH1 (histamine receptor H1)
- HRH2 (histamine receptor H2)
- HRH3 (histamine receptor H3)
- HRH4 (histamine receptor H4)
- HTR1B (5-hydroxytryptamine receptor 1B)
- HTR4 (5-hydroxytryptamine receptor 4)
- INSL3 (insulin like 3)
- LHCGR (luteinizing hormone/choriogonadotropin receptor)
- LTB4R2 (leukotriene B4 receptor 2)
- MC1R (melanocortin 1 receptor)
- MC2R (melanocortin 2 receptor)
- MC3R (melanocortin 3 receptor)
- MC4R (melanocortin 4 receptor)
- MC5R (melanocortin 5 receptor)
- MRAP (melanocortin 2 receptor accessory protein)
- MRAP2 (melanocortin 2 receptor accessory protein 2)
- MTNR1A (melatonin receptor 1A)
- NF1 (neurofibromin 1)
- NHERF4 (NHERF family PDZ scaffold protein 4)
- NOS1 (nitric oxide synthase 1)
- NOS2 (nitric oxide synthase 2)
- NOS3 (nitric oxide synthase 3)
- NPFFR2 (neuropeptide FF receptor 2)
- NPPC (natriuretic peptide C)
- NPR1 (natriuretic peptide receptor 1)
- NPR3 (natriuretic peptide receptor 3)
- NPY2R (neuropeptide Y receptor Y2)
- NTRK1 (neurotrophic receptor tyrosine kinase 1)
- NTRK2 (neurotrophic receptor tyrosine kinase 2)
- OPRM1 (opioid receptor mu 1)
- OSTN (osteocrin)
- OXER1 (oxoeicosanoid receptor 1)
- P2RY11 (purinergic receptor P2Y11)
- P2RY13 (purinergic receptor P2Y13)
- PALM (paralemmin)
- PDE2A (phosphodiesterase 2A)
- PID1 (phosphotyrosine interaction domain containing 1)
- PINK1 (PTEN induced kinase 1)
- PPARGC1A (PPARG coactivator 1 alpha)
- PRKCA (protein kinase C alpha)
- PTGIR (prostaglandin I2 receptor)
- PTH (parathyroid hormone)
- PTHLH (parathyroid hormone like hormone)
- PTK2B (protein tyrosine kinase 2 beta)
- RAF1 (Raf-1 proto-oncogene, serine/threonine kinase)
- RAMP1 (receptor activity modifying protein 1)
- RAMP2 (receptor activity modifying protein 2)
- RCVRN (recoverin)
- RLN2 (relaxin 2)
- RUNDC3A (RUN domain containing 3A)
- RXFP2 (relaxin family peptide receptor 2)
- TAAR1 (trace amine associated receptor 1)
- TAAR2 (trace amine associated receptor 2)
- TAAR5 (trace amine associated receptor 5)
- TAAR6 (trace amine associated receptor 6)
- TAAR8 (trace amine associated receptor 8)
- TIMP2 (TIMP metallopeptidase inhibitor 2)
- TSHR (thyroid stimulating hormone receptor)
- UCN (urocortin)
- VIP (vasoactive intestinal peptide)
- VIPR2 (vasoactive intestinal peptide receptor 2)

Link: http://amigo.geneontology.org/amigo/term/GO:0030808
